# apoptotic process involved in outflow tract morphogenesis (GO:0003275)

Organism: Mus musculus
Source: miEAA, GO Annotations indirect mature

microRNAs (1):
- mmu-miR-3065-5p
